# chitobiosyldiphosphodolichol beta-mannosyltransferase activity (GO:0004578)

Organism: Homo sapiens
Source: miEAA, GO Annotations indirect mature

microRNAs (72):
- hsa-miR-548z
- hsa-miR-197-3p
- hsa-miR-4755-3p
- hsa-miR-548j-3p
- hsa-miR-4701-5p
- hsa-miR-4717-3p
- hsa-miR-548ah-3p
- hsa-miR-6499-3p
- hsa-miR-6736-3p
- hsa-miR-4732-5p
- hsa-miR-2113
- hsa-miR-424-3p
- hsa-miR-4435
- hsa-miR-548ae-3p
- hsa-miR-6783-3p
- hsa-miR-1250-3p
- hsa-miR-1297
- hsa-miR-216a-5p
- hsa-miR-24-3p
- hsa-miR-891a-3p
- hsa-miR-223-5p
- hsa-miR-548bb-3p
- hsa-miR-6852-5p
- hsa-miR-6771-3p
- hsa-miR-4465
- hsa-miR-1343-3p
- hsa-miR-1322
- hsa-miR-6787-3p
- hsa-miR-122-5p
- hsa-miR-548s
- hsa-miR-5089-5p
- hsa-miR-26b-5p
- hsa-miR-548aj-3p
- hsa-miR-876-5p
- hsa-miR-548am-3p
- hsa-miR-7155-3p
- hsa-miR-1304-3p
- hsa-miR-4662a-5p
- hsa-miR-548h-3p
- hsa-miR-1306-5p
- hsa-miR-5697
- hsa-miR-143-5p
- hsa-miR-6832-5p
- hsa-miR-3187-3p
- hsa-miR-3136-3p
- hsa-miR-3675-3p
- hsa-miR-504-3p
- hsa-miR-4684-5p
- hsa-miR-5693
- hsa-miR-361-3p
- hsa-miR-3167
- hsa-miR-19b-3p
- hsa-miR-548x-3p
- hsa-miR-4716-5p
- hsa-miR-548aq-3p
- hsa-miR-6742-3p
- hsa-miR-4772-3p
- hsa-miR-3135b
- hsa-miR-588
- hsa-miR-6844
- hsa-miR-26a-5p
- hsa-miR-548d-3p
- hsa-miR-548ac
- hsa-miR-19a-3p
- hsa-miR-4781-3p
- hsa-miR-6890-3p
- hsa-miR-5698
- hsa-miR-642b-5p
- hsa-miR-3679-3p
- hsa-miR-939-3p
- hsa-miR-660-3p
- hsa-miR-1272
